Organism: Xenopus tropicalis
Source: Gene Ontology annotations
Aspect: molecular function
Evidence codes: IBA biological aspect of ancestor; IEA electronic annotation

Genes annotated directly (2):
- ptgs1: enables, IEA; IBA
- ptgs2: enables, IEA; IBA

GO term: prostaglandin-endoperoxide synthase activity
Catalysis of the reaction: (5Z,8Z,11Z,14Z)-eicosatetraenoate + AH2 + 2 O2 = A + H2O + prostaglandin H2.
Identifier: GO:0004666
Parent terms: is a oxidoreductase activity, acting on paired donors, with incorporation or reduction of molecular oxygen
